Organism: Homo sapiens
Source: LncTarD

Negatively regulated targets (1):
- ZFAT-AS1 (ZFAT antisense RNA 1): Malignant glioma, RNA stability, cell proliferation(+);cell migration(+);cell invasion(+); PMID 31813799

Regulator (lncRNA or gene): DGCR8 (DGCR8 microprocessor complex subunit)
